Disease: GNE myopathy
Species: Xenopus tropicalis
Database: Alliance of Genome Resources disease annotations
Description: A myopathy that is characterized by progressive skeletal muscle atrophy, distal muscle weakness and bilateral foot drop caused by weakness of the anterior tibialis muscles with onset in early adulthood, and that has material basis in mutations in the GNE gene which encodes the rate-limiting enzyme of sialic acid biosynthesis.
Identifier: DOID:0080718
Synonyms: distal myopathy, Nonaka type; DMRV; IBM2; inclusion body myopathy 2; inclusion body myopathy 2, autosomal recessive; inclusion body myopathy, autosomal recessive
Parent terms: is a autosomal recessive disease; is a distal myopathy; is a inclusion body myositis
Evidence codes: IEA electronic annotation

Associated genes (1):
- gne (glucosamine (UDP-N-acetyl)-2-epimerase/N-acetylmannosamine kinase): implicated via orthology, IEA based on GNE (Hsa), gne (Dre)
